interleukin-15 receptor activity
Mus musculus, Gene Ontology annotations

Combining with interleukin-15 and transmitting the signal from one side of the membrane to the other to initiate a change in cell activity.

Identifier: GO:0042010
Synonyms: IL-15 receptor activity; IL-15R
Parent terms: is a cytokine receptor activity
Aspect: molecular function
Evidence codes: IBA biological aspect of ancestor; IEA electronic annotation; ISO sequence orthology; ISS sequence or structural similarity

Genes annotated directly (3):
- Il15ra (interleukin 15 receptor, alpha chain): enables, IEA; ISS; IBA; ISO
- Il2rb (interleukin 2 receptor, beta chain): enables, ISS; IEA; ISO
- Il2rg (interleukin 2 receptor, gamma chain): enables, ISS; IEA; ISO
